models
Homo sapiens, Harmonizome dataset GeneRIF Biological Term Annotations

Set type: biological term
Association: gene-biological term associations from literature-supported statements describing functions of genes
Measurement: association by literature curation

Genes (554):
ABCB1, ABCB5, ABCC1, ABCC3, ABCG2, ACE, ACKR2, ACSS2, ADAM33, ADAMTS13, ADIPOQ, ADM, ADRA2C, ADRB1, ADRB2, AFF1, AGER, AGO2, AGT, AIPL1, ALOX5, ALPG, ALPI, ALPL, ALPP,
AMPH, ANGPT2, ANK1, ANO1, APC, APOA1, APOA4, APOBEC3G, APOC3, APOE, APP, AR, ARHGDIA, ARHGDIB, ATP1A1, ATP2B2, ATP7A, ATXN7, AURKA, AXL, BACE1, BAX, BCHE, BCL2, BCL2L1,
BDNF, BEST1, BEST2, BIN1, BIRC5, BMAL1, BMP15, BMP2, BRAF, BRCA1, BRCA2, BST2, C3, CALB2, CALCA, CANX, CASP14, CASP3, CASP8, CBFB, CBL, CBS, CCL2, CCL3, CCN4,
CCND1, CD14, CD47, CD59, CDH1, CDK1, CEBPA, CEBPB, CFH, CFTR, CHRNA4, CHRNA7, CHRNB2, CMPK1, CNR2, CNTRL, COMT, CPA2, CREB1, CRH, CRP, CSF2, CTNNB1, CTSD, CTSK,
CX3CR1, CXCL12, CXCR4, CYBA, CYGB, CYP1A1, CYP1B1, CYP2D6, CYP3A4, CYP8B1, DCLRE1C, DDX17, DDX5, DIS3L2, DISC1, DKK1, DNM2, DRD2, DRD4, DYRK1A, DYSF, EDEM1, EDN1, EEF1A1, EEF1A2,
EGFR, EIF4G2, ELAVL1, ELP1, ENPP1, ENPP2, EPAS1, EPHA2, EPO, EPOR, ERBB2, ERBB3, ERBB4, ERCC1, ERCC2, ERLIN2, ESR1, EYA2, EZH2, F2RL1, F3, F8, F9, FADS1, FAS,
FCGR2A, FCGR3B, FCRL3, FDFT1, FEN1, FGA, FGFR1, FLG, FLNA, FMO3, FMR1, FNTB, FOXA1, FOXA2, FOXL2, FOXO1, GABRA1, GABRA2, GABRA3, GABRA5, GABRB2, GABRG2, GAL, GAST, GC,
GCGR, GFAP, GFI1, GFI1B, GH1, GLRA1, GNMT, GP1BA, GP6, GRHL1, GRINA, GRM2, GRM3, GRN, HAND2, HDAC2, HDAC3, HDAC9, HGF, HLA-B, HLA-C, HLA-DQA2, HLA-DRB1, HMGB1, HMOX1,
HNRNPA1, HOXA@, HPGD, HPSE, HRH3, HSD17B4, HSP90B1, HSPA1A, HSPA8, HTR3A, HTR3B, HTRA1, HTT, HUS1, IAPP, IDE, IDH1, IDH2, IFNG, IFNGR1, IFNGR2, IFNL3, IFRD1, IGF1, IGF1R,
IGF2R, IGFBP3, IGL, IGLC2, IKBKB, IL10, IL12A, IL17A, IL17F, IL1B, IL2, IL20, IL22, IL23A, IL37, IL4, IL4R, IL5RA, IL6, INS, INSIG1, INSR, IRAK1, IRAK3, IRF1,
IRF4, IRS2, ITGA2, ITGA6, ITGAV, ITGB1, ITGB2, JAK2, JUP, KCNH2, KCNK2, KCNQ1, KIF11, KISS1, KLF6, KLK2, KLK3, KLLN, KLRK1, KMT2A, KRAS, LCN2, LCT, LEP, LIF,
LIN28B, LMNA, LRRK2, LTF, MALT1, MAOA, MAOB, MAP2K4, MAP2K6, MAP3K5, MAPT, MAVS, MDM2, MECP2, MEN1, MET, MGMT, MIF, MIR106A, MIR122, MIR146A, MIR17, MIR17HG, MIR196B, MIR20A,
MIR483, MIR511, MLH1, MLXIPL, MME, MMP12, MMP14, MMP3, MPL, MPO, MRC1, MRE11, MRTFA, MTHFR, MTOR, MTR, MTRNR2L1, MTRNR2L10, MTRNR2L2, MTRNR2L3, MTRNR2L4, MTRNR2L5, MTRNR2L6, MTRNR2L7, MTRNR2L8,
MTRNR2L9, MUC1, MYC, MYT1, NANOG, NAT1, NAT2, NBN, NCOA4, NCOR1, NDUFV3, NELL1, NFE2L2, NFKB1, NFKBIA, NHERF1, NLGN4X, NLRP3, NOD1, NOD2, NOS3, NOTCH1, NOTCH3, NOX1, NOX3,
NR1H3, NR1I2, NR3C2, NRG1, NRXN1, NSA2, NTRK1, NTRK2, OGG1, P2RX3, P2RX7, PABPN1, PAK1, PARP1, PCNA, PCNT, PDGFB, PDGFRA, PDGFRB, PDX1, PGR, PHOSPHO1, PHOSPHO2, PI4KA, PICALM,
PIK3CA, PIK3CB, PIK3CD, PIK3CG, PIN1, PKD2, PLA2G10, PLA2G2A, PLCG1, PLIN1, PLIN2, PLTP, POLL, PON1, PON2, POSTN, PPARG, PPHLN1, PRDM1, PRKAR1A, PRKCD, PRKN, PRMT1, PRMT5, PRNP,
PROC, PROM1, PRSS3, PSAP, PSEN1, PSEN2, PTGDS, PTGS2, PTK6, QSOX1, QTRT1, RAC1, RAD1, RAD50, RAD9A, RAF1, RALGDS, RAMP3, RBBP8, RBP2, RBP4, RECK, RET, RETNLB, RGS5,
RHCE, RHD, RHEB, RHO, RIT1, RNASE3, RNASE7, RNH1, RNLS, RPGR, RPL23, RPS15, RPS6KB1, RSPO1, RTN3, RUNX1, RUNX1T1, RUVBL2, S100A4, S100B, SAG, SCD, SCN11A, SCN1B, SELENBP1,
SELP, SEMA3A, SERPINF1, SHC1, SIGIRR, SIM2, SIRT2, SKI, SLAMF1, SLC10A2, SLC12A2, SLC22A4, SLC27A4, SLC2A1, SLC2A12, SLC34A1, SLC4A1, SLC6A11, SLC6A13, SLC6A15, SLC6A3, SLC6A4, SLC9A1, SLCO1B1, SLCO1B3,
SLCO2B1, SMAD1, SMAD2, SMAD3, SMAD5, SMAD7, SMAD9, SNCA, SNCAIP, SNRNP200, SOCS1, SOD1, SPARC, SPARCL1, SPAST, SPTAN1, SRC, SRSF1, SST, STAR, STARD3, STAT3, STAT4, STAT5A, STC1,
STK11, STMN1, SULT1A1, SULT1A3, SULT1E1, TAC1, TARDBP, TAS2R38, TBXA2R, TCF7L2, TEAD1, TEKT2, TGFB1, TGM2, TH, TIMP2, TK1, TLR4, TLR5, TLR9, TNF, TNFRSF11B, TNFSF11, TNFSF13B, TNFSF14,
TNNT2, TOP2A, TOR1A, TP53, TPMT, TRPA1, TRPC1, TSC2, TTR, TXN, UCP2, UGT1A9, UNG, UTS2, VCAN, VDR, VEGFA, VHL, VPS41, VWF, WIF1, WNT4, WNT5A, WT1, XRCC1,
XRCC3, XRCC4, YBX1, ZNF746
